Organism: Mus musculus
Source: Mouse Genome Informatics, Mammalian Phenotype annotations of single-gene genotypes

Genes whose perturbation gives this phenotype (9):
- Chd7 (chromodomain helicase DNA binding protein 7): Chd7<Whi>/Chd7<+> PMID:15916118; Chd7<Looper>/Chd7<+> PMID:24840056
- Crsl: Crsl/Crsl<+> PMID:15916118
- Gli3 (GLI-Kruppel family member GLI3): Gli3<Xt>/Gli3<Xt> PMID:6049666
- Jag1 (jagged 1): Jag1<Yo>/Jag1<+>
- Pou3f4 (POU domain, class 3, transcription factor 4): Pou3f4<tm1Cren>/Y PMID:10407036; Pou3f4<Slf>/Y PMID:10587581; Pou3f4<Slf>/Pou3f4<Slf> PMID:10587581
- Shh (sonic hedgehog signaling molecule): Shh<tm1Chg>/Shh<tm1Chg> PMID:12231626
- Slc25a13 (solute carrier family 25 (mitochondrial carrier, adenine nucleotide translocator), member 13): Slc25a13<hspn>/Slc25a13<hspn> PMID:29301908
- Tbx10 (T-box 10): Tbx10<Dc>/Tbx10<+> PMID:5297683
- Zeb1 (zinc finger E-box binding homeobox 1): Zeb1<Tw>/Zeb1<+> PMID:13539273

Further genes annotated to more specific terms (9):
Dlx5, Efnb2, Eya1, Fgf10, Fgf3, Gbx2, Hmx3, Hoxa1, Pv

Phenotype: abnormal superior semicircular canal morphology
any structural anomaly of the upper, superior segment of the long bony tube of the labyrinth that is involved in the sense of balance
Identifier: MP:0003069
Synonyms: abnormal anterior semicircular canal
Parent terms: is a abnormal semicircular canal morphology
Child terms with annotated genes: absent superior semicircular canal (6); decreased superior semicircular canal size (5)
